Mesothelial cells in Stomach
Homo sapiens, Enrichr library Descartes Cell Types and Tissue 2021

Set type: marker genes of a cell type
Resource: https://descartes.brotmanbaty.org/bbi/human-gene-expression-during-development/

Genes (40):
ALDH1A2, AOX1, BDNF, BNC1, BST1, C3, CBLN2, CDON, CFB, COL8A1, DSCR4, FAM110C, GAS1, GFPT2, HAS1, HHIP-AS1, LINC00309, LINC00922, LRAT, LRP2, LRRN4, NPHS1, NXPH2, PCP4, PDZRN4,
PLA2G2A, PTPRQ, RN7SL180P, RSPO1, RSPO3, SPHKAP, SULF1, TFPI2, TGM1, TMPRSS11F, TNNT1, UPK3B, WNT2B, WT1, Y RNA
